Transcription factor: ZNF764 (zinc finger protein 764)
Species: Homo sapiens
Database: ChEA3 tissue library, muscle
Content: genes co-expressed with the factor in samples of this tissue

Co-expressed genes (300):
PLAGL2, CDIP1, NKIRAS2, RNF208, CABLES2, ACTMAP, MRPS26, MCRS1, TAB1, CDK16, SYNGR1, ATP5F1B, PRDX2, FIZ1, BAK1, ZNF319, RABL6, FAM222B, JUP, SLC33A2, CDC34, ROGDI, BCAT2, TBC1D25, SLC25A23,
PTOV1, TELO2, FBXL15, KRABD3, PNKD, TPRN, PIAS4, PPIF, DMAC2, SRF, AIFM1, PEX14, PAGR1, CCDC106, FAM241B, MRPL12, ZBTB42, PPP5C, AAAS, GNAS, TMUB1, RNF44, AL365181.1, GTF3C5, DCAF15,
MPV17L2, BAG6, RHOT2, PTPA, ZFTRAF1, AMHR2, FLOT2, MPND, APBB1, MRPL28, MCAT, PDXP, INTS15, NAXE, SCMH1, MIGA2, NR2F6, ZNF444, MARK2, DNAJC11, MLST8, FRS3, PYGO2, EID2, RBM42,
TBKBP1, ECI1, FAM78A, RAB40C, KLHDC9, CITED4, WBP11, PPP6R1, KLHDC8B, ATP5MC3, ZNF362, DIPK1B, ATP11A, REPIN1, RBPMS2, COMMD7, PPP1R13B, IRF2BP1, INPP5J, NUBP1, ZNF48, HCN4, NSUN5, ABTB2, SARS2,
AGPAT1, R3HCC1, BCL9, UBE2O, CASKIN2, HSPBP1, FAM3A, SAMD10, FBRSL1, CACFD1, PSKH1, PRCC, ZMYM3, SAMD1, CALM3, ARRDC1, GATA4, PEMT, UBALD1, ZNF219, ACVR1B, LYPLA2, FAM222A, C1orf56, GBA2,
REXO1, MAGEF1, TSEN54, PICK1, ZNF384, HSPB7, POLRMT, CERS1, DNAJB2, CHERP, COMTD1, WASHC1, GAL3ST3, PHC1P1, MRPL10, LAPTM4B, ZNF689, PAK6, RNF5, ENTREP1, DTNBP1, LRSAM1, PPP1R14C, XRCC1, HMBS,
MRPL4, TMOD1, FO538757.1, MRFAP1, SMARCD3, MRPS34, CTB-50L17.10, SYN1, PPP1R26, PARS2, ISOC1, ZNF777, CHST10, FLOT1, PTGES2, NAA40, GET4, SDR39U1, DNAJC6, DNAJC4, CACNA2D2, HID1, SCAF1, CTNNBIP1, DDX28,
SYNPO2L, MBD3, NT5M, TEAD3, TAF6L, EEFSEC, ANTKMT, SMG5, PRRC2A, PPP1R16A, PDHA1, C16orf96, PKP2, ZC3H3, NT5C, NUDT16L1, NCBP2AS2, GNG5, PCBD1, MED16, USP21, SETD1A, DUSP8P5, UBQLN2, PELP1,
PDRG1, ZNF821, MARS2, NDUFS6, REEP2, CCDC12, LSM14A, ZNF775, CIB2, HDHD3, TSR2, AJM1, VAMP2, IKZF4, DUS1L, ZNF787, HMCES, WDR18, S1PR1, SLC35A4, GSK3A, RHOD, FBRS, NFYC, MBD1,
MARK4, ATG9A, SAT2, KLC4, TBX5, TRIM24, WASH3P, LARP1, RPUSD3, SNRPN, SNTA1, TCEA2, SCAND1, MUS81, SAC3D1, EMC8, PAK4, TMEM121B, INPP5E, ZNF579, ZNF467, NDUFA8, DCTPP1, C10orf95, THEM6,
TMEM129, CNPPD1, PRDX5, AURKAIP1, CUEDC2, UBE2R2, SCRIB, COX5A, TMEM161A, RTN4RL1, NELFA, HCFC1, ATP1B2, CYFIP2, ADAMTS13, SAP130, RBM38, PMVK, LRRC14, ATP5F1D, BORCS6, TAF6, RNF167, MDH2, MYOCD,
TMEM259, ATG4D, RADIL, SMG7, DDT, HGH1, ZNF865, GCAT, RAB24, MLLT1, BRPF3, PIGQ, RALY, FNTB, ZNF512B, CXXC4, TIMM17B, RAB11B, MTHFS, HIRIP3, EFNA1, TRABD, TMED1, CLPP, TBX20
